Organism: Homo sapiens
Source: miEAA, NPInter mature

microRNAs (24):
- hsa-miR-135b-5p
- hsa-miR-136-3p
- hsa-miR-204-3p
- hsa-miR-211-3p
- hsa-miR-331-3p
- hsa-miR-339-5p
- hsa-miR-370-3p
- hsa-miR-378a-5p
- hsa-miR-378b
- hsa-miR-378c
- hsa-miR-378d
- hsa-miR-378e
- hsa-miR-378f
- hsa-miR-378h
- hsa-miR-378i
- hsa-miR-422a
- hsa-miR-485-3p
- hsa-miR-491-3p
- hsa-miR-542-3p
- hsa-miR-582-3p
- hsa-miR-665
- hsa-miR-668-3p
- hsa-miR-6884-5p
- hsa-miR-6893-3p

microRNA set: RP11-351M8.2
